microRNA set: A-type (transient outward) potassium channel activity (GO:0005250)
Species: Homo sapiens
Database: miEAA, GO Annotations indirect mature

microRNAs (72):
hsa-miR-1-3p hsa-miR-106a-5p hsa-miR-106b-5p hsa-miR-1253 hsa-miR-1304-5p hsa-miR-1306-5p hsa-miR-135b-3p hsa-miR-139-5p hsa-miR-142-3p hsa-miR-16-5p hsa-miR-17-5p hsa-miR-1825 hsa-miR-186-3p hsa-miR-20a-5p hsa-miR-20b-5p hsa-miR-2392 hsa-miR-26b-3p hsa-miR-26b-5p hsa-miR-302a-3p hsa-miR-302b-3p hsa-miR-302c-3p hsa-miR-302d-3p hsa-miR-302e hsa-miR-3150b-3p hsa-miR-3194-5p
hsa-miR-335-3p hsa-miR-3605-5p hsa-miR-372-3p hsa-miR-373-3p hsa-miR-376a-3p hsa-miR-376b-3p hsa-miR-4251 hsa-miR-4434 hsa-miR-4480 hsa-miR-449c-5p hsa-miR-4516 hsa-miR-4534 hsa-miR-4638-5p hsa-miR-4676-5p hsa-miR-4731-5p hsa-miR-4784 hsa-miR-4786-3p hsa-miR-4802-5p hsa-miR-5089-5p hsa-miR-512-3p hsa-miR-519d-3p hsa-miR-520a-3p hsa-miR-520b-3p hsa-miR-520c-3p hsa-miR-520d-3p
hsa-miR-520e-3p hsa-miR-520g-3p hsa-miR-520h hsa-miR-526b-3p hsa-miR-548v hsa-miR-5589-5p hsa-miR-5703 hsa-miR-575 hsa-miR-609 hsa-miR-6124 hsa-miR-619-5p hsa-miR-6504-3p hsa-miR-6506-5p hsa-miR-6770-5p hsa-miR-6783-5p hsa-miR-6824-5p hsa-miR-6825-5p hsa-miR-6858-3p hsa-miR-7106-5p hsa-miR-765 hsa-miR-8082 hsa-miR-93-5p
